GO term: diazepam binding
Species: Mus musculus
Database: Gene Ontology annotations
Description: Binding to diazepam, one of the most widely used benzodiazepine drugs. It is used as an anti-anxiety-hypnotic agent and has the proprietary name Valium.
Identifier: GO:0050809
Synonyms: Valium binding
Parent terms: is a binding
Aspect: molecular function
Evidence codes: IMP mutant phenotype; ISO sequence orthology

Genes annotated directly (3):
- Gabra1 (gamma-aminobutyric acid type A receptor subunit alpha 1): enables, ISO
- Gabra6 (gamma-aminobutyric acid type A receptor subunit alpha 6): enables, ISO
- Htt (huntingtin): enables, IMP PMID:10082833
